Organism: Mus musculus
Source: Mouse Genome Informatics, Mammalian Phenotype annotations of single-gene genotypes

Genes whose perturbation gives this phenotype (6):
- Prl7b1 (prolactin family 7, subfamily b, member 1): Prl7b1<tm1(KOMP)Vlcg>/Prl7b1<tm1(KOMP)Vlcg> PMID:26985002
- Igf2r (insulin-like growth factor 2 receptor): Igf2r<tm1.1(IGF2R)Arte>/Igf2r<+> PMID:23468951
- Fes (Fes proto-oncogene, tyrosine kinase): Fes<tm2Mcs>/Fes<+> PMID:11977979
- Igf2 (insulin-like growth factor 2): Igf2<tm1Rob>/Igf2<+> PMID:9389646
- Pdpn (podoplanin): Pdpn<tm1Bwd>/Pdpn<tm1Bwd> PMID:16738320
- Amer1 (APC membrane recruitment 1): Amer1<tm1.2Nbar>/Y PMID:21571217; Amer1<tm1.2Nbar>/Amer1<+> PMID:21571217

Phenotype: increased fetal weight
increase in the weight of a fetus compared to controls (sensu Mus: from E14 through birth)
Identifier: MP:0009432
Synonyms: increased foetal weight
Parent terms: is a increased fetal size
